# Nicorandil

Organism: Homo sapiens
Source: Harmonizome dataset CTD Gene-Chemical Interactions
Set type: chemical
Association: gene-chemical associations by manual literature curation
Measurement: association by literature curation

Genes (8):
- ABCC9 (ATP binding cassette subfamily C member 9)
- AGT (angiotensinogen)
- CTSD (cathepsin D)
- GAL (galanin and GMAP prepropeptide)
- GUSB (glucuronidase beta)
- HMOX1 (heme oxygenase 1)
- SOD2 (superoxide dismutase 2)
- XDH (xanthine dehydrogenase)

Link: http://ctdbase.org/detail.go?type=chem&acc=D020108
